Organism: Rattus norvegicus
Source: miEAA, GO Annotations indirect mature

microRNAs (9):
- rno-miR-144-3p
- rno-miR-21-3p
- rno-miR-26b-5p
- rno-miR-351-5p
- rno-miR-212-3p
- rno-miR-21-5p
- rno-miR-132-3p
- rno-miR-26a-5p
- rno-miR-216a-5p

microRNA set: regulation of macrophage apoptotic process (GO:2000109)
